hypochromic microcytic anemia
Mus musculus, Alliance of Genome Resources disease annotations

A microcytic anemia characterized by paler than normal blood cells.

Identifier: DOID:0050642
Parent terms: is a microcytic anemia; is a hypochromic anemia
Child terms with annotated genes: sideroblastic anemia 1 (1); iron deficiency anemia (25)
Evidence codes: IEA electronic annotation

Associated genes (1):
- Tnf (tumor necrosis factor): implicated via orthology, IEA based on TNF (Hsa)

Further genes annotated to more specific terms (25):
- Alas2 (aminolevulinic acid synthase 2, erythroid)
- App (amyloid beta precursor protein)
- Atp7a (ATPase, copper transporting, alpha polypeptide)
- C1qa (complement component 1, q subcomponent, alpha polypeptide)
- Crp (C-reactive protein, pentraxin-related)
- Cst3 (cystatin C)
- Fn1 (fibronectin 1)
- Gpx1 (glutathione peroxidase 1)
- Gsr (glutathione reductase)
- Hamp (hepcidin antimicrobial peptide)
- Hamp2 (hepcidin antimicrobial peptide 2)
- Hfe (homeostatic iron regulator)
- Hp (haptoglobin)
- Il6 (interleukin 6)
- Ireb2 (iron responsive element binding protein 2)
- Itga2 (integrin alpha 2)
- Kat5 (K(lysine) acetyltransferase 5)
- Mb (myoglobin)
- Pon1 (paraoxonase 1)
- Slc11a1 (solute carrier family 11 (proton-coupled divalent metal ion transporters), member 1)
- Slc11a2 (solute carrier family 11 (proton-coupled divalent metal ion transporters), member 2)
- Slc40a1 (solute carrier family 40 (iron-regulated transporter), member 1)
- Slc4a1 (solute carrier family 4 (anion exchanger), member 1)
- Tfrc (transferrin receptor)
- Trf (transferrin)
